Organism: Homo sapiens
Source: singleCellBase
Tissue: Cerebrospinal fluid

Markers, PMID 31937773 (1):
- TRDC (T cell receptor delta constant)

Markers, PMID 31937773 (2):
CTLA4, FOXP3

Markers, PMID 31937773 (4):
TRAJ16, LCK, CD3E, TRAC

Cell type: T cells, Cerebrospinal fluid
Subtypes: Gamma delta T cells; Regulatory T cells (Treg)
Papers: Integrated single cell analysis of blood and cerebrospinal fluid leukocytes in multiple sclerosis
